Organism: Homo sapiens
Source: miEAA, TAM Function precursor

microRNAs (3):
- hsa-mir-210
- hsa-mir-451a
- hsa-mir-451b

microRNA set: Chemotaxis
